Organism: Homo sapiens
Source: Harmonizome dataset Achilles Cell Line Gene Essentiality Profiles
Set type: cell line
Association: gene-cell line associations by sensitivity of cell line to gene knockdown
Measurement: relative cell proliferation

Increased fitness (171):
DPYD NR1H2 KRT5 ALG8 SCNN1G PSMC5 SH3TC1 KRT3 PPTC7 APOA2 POU4F3 GFOD1 DDX31 H2BC18 MAFK CSNK1A1 SAR1B TRPC3 KRT75 SRY ADAMTS10 SMARCA1 OR2L3 CBS DHX29
FAT2 TPO SLC22A12 OR52B2 CHUK RTP1 CHD5 MYO3B UBE3A SAFB LOC390877 FXYD7 KRT18 FMNL1 POLM PFN4 TBX4 ZNF581 CCT2 GDF15 SPINK4 H3C7 GRM5 CABP5 H2AC15
PSMD2 DCP1B ANKRD29 PPARG FREM1 ANKRD49 CHD6 AGTRAP CASP8 LIPM AQP12A SLC6A10P NINJ1 AKAP9 RNASET2 EPHA5 ZNF426 IKBKG SPINK2 NLK ADK CIC ATP1A4 H2AX DDX24
CSK OXCT2 CYP2W1 FGF13 SSTR1 KCNH7 ANXA8L1 GFOD2 ZFP64 RPRD1A NUTF2 CELA1 OR8A1 KISS1R MYEF2 S100A3 ST3GAL5 HLA-DPA1 GATA4 ARID4A ACTC1 CLCA3P BMP2 MIF PRKCE
HMGB2 HAND2 PLXNA4 METTL4 PREX1 PSMB1 RABIF SEC22C ZNF267 H2AC16 PLAU TCF3 RET SERHL2 ST3GAL3 INPP5K ITPR3 PEG3 TBX5 IL1RN APOA5 UGP2 MMP8 DGKQ CABP4
PSMC1 SERHL NDUFA2 SOHLH1 UBE3B AXL SLC25A12 HOXC13 IFNA1 NEUROD4 RNF144A ZBTB16 ZFP62 BATF2 INHBC PARP6 CYLD NRTN GEMIN2 GPR183 ACKR5 BGLAP FOXK2 ADGRE1 ETV6
FGFR3 CLDN3 PISD ZNF514 FBXO15 IFNA16 RRN3 CCNI EGFL7 TRIML1 PSMD8 ARHGEF2 SNX1 CYP2D6 RNASE4 TAAR2 AOX1 BCL2L2-PABPN1 FOXP2 MCHR1 ZFAND3

Decreased fitness (169):
KLRC2, PCDHA8, ZNF254, GFUS, BCAR3, MAP3K14, BTG2, DCX, ACSS1, SDHC, MYL12B, PTGIR, NT5C2, ZNF197, QRFPR, MTM1, PCDHA6, SLC35F2, SLC25A4, L3MBTL1, KIF20A, THOC7, DLX6, GSK3B, SOX10,
IL4, MYL12A, SDK1, PDE6C, PCDHA10, SON, TCEA1, CXCL11, THRAP3, LARGE1, LAMA2, MYH9, ARPC1B, TTK, PKD2L1, TFB1M, ATP5MC3, ZNF665, CPSF3, TLE1, TM9SF2, KLF5, DHX16, CCKBR, CD96,
CCL24, VAPA, GPS1, HLA-DRB1, PLSCR4, INPP4B, FCRL5, STRADA, TMED7, RACGAP1, ARL1, BHMT2, SLC16A4, GLT8D1, SMS, MAN2B2, MED9, FAS, NTSR2, NAA20, LMO4, SLC26A2, TRPV5, HOMEZ, PLAAT1,
MMP24, TCL1A, AFF4, TMEM126B, DCLRE1B, ITGA3, TAS2R20, SLC7A2, MRPS16, DUSP18, TAS2R31, ATP6V1C2, MIS18BP1, ADGRG6, SMC1A, ARID1A, ARHGAP15, SYNJ2, ABCA5, CLN8, TULP4, ATF7, KRT1, PDE6B, LARGE2,
ANK1, ETV1, STX19, MLEC, MAP4K2, CITED2, HPS6, BHLHE22, ZNF253, BIRC5, STRN, FOXM1, ZNF579, ZNF257, HPR, TAS2R10, NDUFC2-KCTD14, ZNF680, MAD2L1, MRPL12, AIPL1, HABP2, IFT54, NAV3, TMEM94,
CCL26, KCNB2, TAF1B, UBR2, PDE9A, FBXW4P1, HBG1, MED1, COX6A1, TRPC4, TUBD1, PPP1R9A, PAN2, NRDC, TSC2, RIN2, PPP1CA, TSTD2, NUDT7, CYB5R3, CCL14, HPGDS, NPC2, NME6, OR8G5,
ADNP, KCTD3, HOXB8, CNOT4, SMPD1, FER, BIRC2, ZNF213, OR1E1, FCGBP, CDA, EPM2A, PTS, UBE2L3, JAK3, MPL, PPM1M, ST6GALNAC6, LSM7

Gene set: BXPC3
Human pancreatic adenocarcinoma cell line, established from a 61 year old human female. (BRENDA Tissue and Enzyme Source Ontology, BTO_0001861)
